Organism: Homo sapiens
Source: Enrichr library Azimuth 2023
Set type: marker genes of a cell type
Resource: https://azimuth.hubmapconsortium.org/

Genes (9):
ABCA10, SCLK1, COL1A2, LAMA2, NOVA1, PDGFRA, KAZN, APOD, CXCL14

Set: Adipose-L1-ASPC
